Organism: Homo sapiens
Source: miEAA, GO Annotations indirect mature

microRNAs (36):
hsa-miR-1-3p hsa-miR-106a-5p hsa-miR-106b-5p hsa-miR-1178-3p hsa-miR-137-3p hsa-miR-142-5p hsa-miR-144-3p hsa-miR-153-5p hsa-miR-155-5p hsa-miR-16-1-3p hsa-miR-17-5p hsa-miR-186-5p hsa-miR-197-3p hsa-miR-206 hsa-miR-20a-5p hsa-miR-20b-5p hsa-miR-216b-3p hsa-miR-26b-5p hsa-miR-320a-3p hsa-miR-335-5p hsa-miR-3609 hsa-miR-377-3p hsa-miR-378a-3p hsa-miR-4684-3p hsa-miR-4709-5p
hsa-miR-4796-3p hsa-miR-5003-5p hsa-miR-519d-3p hsa-miR-526b-3p hsa-miR-548ah-5p hsa-miR-5590-3p hsa-miR-577 hsa-miR-615-3p hsa-miR-744-3p hsa-miR-92a-3p hsa-miR-93-5p

microRNA set: auditory receptor cell stereocilium organization (GO:0060088)
